Organism: Drosophila melanogaster
Source: Alliance of Genome Resources disease annotations
Evidence codes: IEA electronic annotation

Associated genes (1):
- Acsf3 (Acyl-CoA synthetase family member 3): implicated via orthology, IEA based on ACSF3 (Hsa)

Disease: combined malonic and methylmalonic acidemia
An organic acidemia characterized by elevated levels of methylmalonic acid and malonic acid in body fluids typically resulting in developmental delay and failure to thrive in children and neurological symptoms in adults that has material basis in homozygous or compound heterozygous mutation in ACSF3 on 16q24.3.
Identifier: DOID:0111263
Synonyms: ACSF3-related disorder; CMAMMA; combined malonic and methylmalonic aciduria
Parent terms: is a autosomal recessive disease; is a organic acidemia
